Organism: Homo sapiens
Source: RegNetwork

Targets (6):
CDKN1A MBP NFIC NFIX RFX1 WFDC2

Regulator: NFIB (nuclear factor I B)
